Disease: cardiofaciocutaneous syndrome 3
Species: Saccharomyces cerevisiae S288C
Database: Alliance of Genome Resources disease annotations
Description: A cardiofaciocutaneous syndrome that has material basis in heterozygous mutation in the MAP2K1 gene on chromosome 15q22.31.
Identifier: DOID:0111462
Synonyms: CFC3
Parent terms: is a autosomal dominant disease; is a cardiofaciocutaneous syndrome
Evidence codes: IEA electronic annotation

Associated genes (2):
- PBS2 (mitogen-activated protein kinase kinase PBS2): implicated via orthology, IEA based on MAP2K1 (Hsa)
- STE7 (mitogen-activated protein kinase kinase STE7): implicated via orthology, IEA based on MAP2K1 (Hsa)
